Organism: Homo sapiens
Source: Enrichr library Jensen COMPARTMENTS
Set type: proteins located in a subcellular compartment
Resource: http://compartments.jensenlab.org/

Genes (17):
- ANXA5 (annexin A5)
- CSTA (cystatin A)
- CTSA (cathepsin A)
- FST (follistatin)
- GJA1 (gap junction protein alpha 1)
- GPT (glutamic--pyruvic transaminase)
- MGAM (maltase-glucoamylase)
- PLA2G1B (phospholipase A2 group IB)
- PLA2G2A (phospholipase A2 group IIA)
- PRDX6 (peroxiredoxin 6)
- PRF1 (perforin 1)
- PYURF (PIGY upstream open reading frame)
- SPARC (secreted protein acidic and cysteine rich)
- TIMM8A (translocase of inner mitochondrial membrane 8A)
- TRPA1 (transient receptor potential cation channel subfamily A member 1)
- TSR1 (TSR1 ribosome maturation factor)
- WAS (WASP actin nucleation promoting factor)

Set: Nematocyst
